Organism: Rattus norvegicus
Source: Alliance of Genome Resources disease annotations
Evidence codes: IEA electronic annotation

Associated genes (1):
- Btd: implicated via orthology, IEA based on BTD (Hsa), Btd (Mmu)

Disease: biotinidase deficiency
A multiple carboxylase deficiency that involves a deficiency in biotinidase as the body is not able to use biotin and results in biotin deficiency, and has material basis in homozygous or compound heterozygous mutation in the BTD gene on chromosome 3p25.
Identifier: DOID:856
Synonyms: biotinidase deficiencies; BTD deficiencies; BTD deficiency; BTD-RELATED CONDITION; deficiency of biotinidase; juvenile-onset multiple carboxylase deficiency
Parent terms: is a autosomal recessive disease; is a multiple carboxylase deficiency
